Organism: Rattus norvegicus
Source: Alliance of Genome Resources disease annotations
Evidence codes: IEA electronic annotation

Associated genes (1):
- Fyco1 (FYVE and coiled-coil domain autophagy adaptor 1): implicated via orthology, IEA based on FYCO1 (Hsa)

Disease: cataract 18
A cataract that has material basis in homozygous mutation in the FYCO1 gene on chromosome 3p21.3.
Identifier: DOID:0110238
Synonyms: autosomal recessive congenital cataract 2; cataract 18 autosomal recessive; CATC2; CTRCT18; FYCO1-RELATED CONDITION
Parent terms: is a autosomal recessive disease; is a cataract
